# Nucleus of the lateral lemniscus, dorsal part

Organism: Mus musculus
Source: Enrichr library Allen Brain Atlas
Set type: genes expressed above or below the brain average in a brain structure
Resource: http://www.brain-map.org/

Up-regulated or higher (301):
Oas2, Fer1l5, Acsm5, C5ORF46, Chd7, Cecr2, Plat, Lhx1, Zmat1, Hpse, Znrf4, Nek2, Gcm1, Tjp2, Washc3, Stx18, Pth, Wnt5b, Abhd15, Dpy19l4, Pxk, Cep76, Ptprc, Slc47a1, Invs,
Efna2, Ankrd44, Astn2, Styk1, Wdr54, Med1, Hbegf, Clec11a, PCDHGB3, Serpinb7, Tgfb1, Rpe65, Col1a2, Mex3c, Apoh, Fhit, Zfp551, Col1a1, Hus1, Nr6a1, Col4a6, Iqcf5, Tbpl2, Mustn1, Zfp219,
Aqp2, Rbm39, St14, C1ORF177, Krt27, Serpinb13, Slc22a4, Catsperg2, Kitl, Sema3d, Bmpr1a, Timp4, Crybb1, Slc67a2, Tespa1, Slc6a20b, Klhdc7a, LOC100507656, Crls1, Mad2l1bp, Appl2, Sult6b1, Fabp4, Ahnak, Zdhhc11,
Svep1, Fxyd3, Lpo, Adgrg6, Il10ra, Lyg1, Atp2a3, Mms22l, Arhgap5, Cbln3, C12ORF29, Ugt2b5, Prkd1, Myf6, Tram1l1, Crygb, Wnt3a, Mybpc3, Errfi1, Pou4f2, Zfyve26, Ca9, Cip2a, S100a1, Itgb7,
Rhbdl2, Chrdl1, Nek3, Stk33, Cd209b, C15ORF40, Wbp2nl, Fcgrt, Lrig1, Mgp, Fitm1, Ninl, C19ORF38, Klf15, Ugt1a1, Lrig3, Or2ag1, Itih2, C14ORF93, Casq2, C11ORF74, Gdf10, Unc45b, Nup42, Mbd3l1,
C11ORF86, Paqr6, Or1m1, En2, Anxa1, Nox4, Or51d1, Nfe2l3, Cyth4, Itgae, Calcb, Lrrc19, Cfb, Arl9, Ninj2, Decr1, Atpsckmt, Cd37, Palld, Mmp21, Tas1r3, Efcab9, OR1L6, Cercam, Gask1b,
Usp18, HIST2H2BF, Gata3, Nhej1, Cst5, Mnat1, Serpinh1, Ly6g6d, Pth2r, Mrc2, Acsbg1, Myl9, CSHL1, Nhlrc3, Cd93, Gigyf2, Ripor3, Or13d1, Pcdha6, Pfn4, Heatr5a, Lgi4, Zbtb44, Neurod1, Sned1,
Bst1, KIF4A, Aspg, Lsm2, Pof1b, Zbtb12, Xaf1, Nid1, Parp12, Cited1, Map3k14, Gjd4, Lypd5, Thoc1, Mmp27, Slc9a3, Prkag3, S100a3, C3ar1, Vsig10l, Socs4, Tnc, Pax7, Slc46a3, Slc13a1,
Slc43a1, Gng13, Hoxc9, Rfesd, Ptprm, Rpp25, Il1f10, Peds1, ZNF566, Ldlrad3, Spint1, Gja5, Tacr2, Il18r1, Foxd1, Pign, Cd14, Pcdhga6, Sp6, Vgll1, Lrtm1, Taf4b, Opn1sw, Dhx35, Stk17b,
Fam151b, Ube2l6, Zfp28, Rp1, Sema7a, Hepacam, Pkp3, Il1rl1, Sun3, Slc6a12, Plcb3, Vsig8, Sun5, C6ORF118, Nsun4, Cxcr5, Pf4, C1ORF111, Grid2, Gstcd, Gata4, ZNF35, Awat2, Prdm14, Psd2,
Efemp1, Phtf1, Mfng, Cnot6, Apln, Myo1f, Cdk1, Cenpi, Rps6ka1, Marchf3, Upk1a, Fgf7, Lrriq4, Cd300a, Ankk1, Or8i2, Plxdc1, KRTAP13-2, Tspo2, C18ORF25, Vtn, Pcp2, Or5i1, Lhpp, Acoxl,
Aebp1, Exph5, Actn2, Nr2f6, Rrh, Slc38a11, FAM90A1, Shroom4, Icam2, Cd177, Ankrd53, C2ORF49, Rilp, Cnga2, Csf2ra, Tex13a, Ifna4, Sycp1, C3ORF58, Upp1, Phldb1, Gjd3, Sdr16c5, Col18a1, Rgs9bp,
Krt39

Down-regulated or lower (300):
Dnajb7 Prkab1 Mid1 Kif5c Ppp1r13b ZNF25 Arpc3 Jam2 Atp6v1a Stx12 Rabepk Cfap251 B3galt1 Rps12 Ap3b1 Nuak1 Trpm5 Eppk1 Cfap65 Rnf121 Zw10 Wdr74 Ankrd46 Aldh1a3 Pou5f2
Rhbdf1 Catsper3 C21ORF59 Irf8 Ndufa7 Gpr61 Marco Trmt1 Crppa Slc7a5 Alg9 Stk38 Nudt18 Fam53a Txn2 Arpc1a Cul4b Slc10a1 Lefty2 Ptpn1 Cxcl2 Tm7sf2 Ttc14 Ccdc117 Ppp1r2
Aarsd1 Fbxo41 Grhl2 Mrps23 Plekhm1 Rbfox1 Megf8 Rpl35 Srd5a3 Plk3 Atl1 Wdr46 Or10q1 Tmem237 Edem1 Ttll9 Raver1 Asb14 Rad54l Prkacb Prss50 Dusp9 ISY1-RAB43 Plxna2 Shmt1
Nfatc1 Slc25a32 Nagk Sgsm2 C10ORF71 Hebp2 Krcc1 Rfx3 Fosl1 Adamts6 Tmem121 Arl6 Brip1 Rin3 Ctdp1 Cdc14a Rnf186 Spn Tmed3 Csnk1e Sez6l2 Evi2b Tmem183a Slc25a17 Maco1
Sh3rf1 Ap1g1 Kif18a Bbs7 Pak1ip1 Prap1 Nin Gnai3 Txndc12 Tonsl Gabpa Exosc2 Asnsd1 Atg9b Cacnb3 Morn1 Spata13 Rfc1 Mospd2 Entrep1 Upf3b Cenpn Zdhhc22 Mier2 Ash1l
Top2b ZNF790 Dnaja4 Cul5 Cd300lg Exosc4 C19ORF68 Or6n1 Etfdh Cpsf4 F13a1 Sft2d2 Ppih Gucy1b1 Mmp7 Ankrd52 Trak2 Ptrh2 Arnt2 Coq8b Golm2 Lypd4 Lsm5 Mtmr6 Lrrc7
Brca2 Plaat5 Hsd17b10 Med10 Bace2 Ctbp1 Anks3 Mrps31 Hmgxb3 Psmd8 Ptbp2 Fmnl3 Azin1 Efhd2 Rbbp9 Rest Prpf18 Prr12 Foxj3 Lsm10 Atp6v1e1 Pla2g6 Socs3 Ift27 Rtl5
C22ORF23 Fscn1 Cetn3 Col4a4 Bpifb1 Sec16a Ubxn6 Fabp3 Ankrd13d Tmem209 Lin7c Mest Smu1 C12ORF10 Sall3 Ip6k2 Dedd2 Angel2 Ripk3 Cpa5 Fam50a Lrrc57 Srebf2 Rpap3 Eif2s1
Htt Exoc7 Tmc4 Fcf1 Ptgs2 Rcor2 Flrt1 Lypd3 Tmem54 Cd46 Ebpl Kdm4d Zhx1 Mettl14 Mrpl50 Cxcl16 Eef1b2 Prrc2b Fam76a Synpo Lgals12 Ccnl1 Zfp628 Cryba4 Hlx
Snapc2 Tfr2 Tfap2d Klhl29 Osgin1 Jpt1 Rpl30 Rps10 Phox2a Col6a6 Tssk4 Art5 Xirp2 Celsr3 Ppp1r9a T Pde8a Lgr5 Bysl Ttl Atp8b2 Vps29 Synj2bp Ddit4l Arl6ip5
Plaur Olfm2 Copz1 Fgfr3 Il18bp Spcs2 RSPH3 Mthfr Ppp1ca Mtch1 Xcl1 Tln1 Smarca5 Dbnl Vkorc1 Tor2a Slc75a1 Lemd3 Srxn1 Gas2l1 Pmepa1 Ndufs3 Ift81 Lmod3 Tbc1d10c
Mob3a Aanat Htatip2 Samd12 Tox4 Zmym2 Ankrd39 Bcl3 Lrrc8d Cmpk1 Galr2 Mcm4 Mettl9 Utp18 Anapc2 Hdac5 Zfp3 Pja2 C2ORF88 Ppcdc Gpr19 Ccndbp1 Spmap2 Srsf3 Ilkap
